FBXL15 (Homo sapiens): relations recorded in curated interaction databases

FBXL15 interacts with ARIH1 (IntAct/BioGRID) [PMID 26186194, 27565346, 28514442, 33961781]; BHLHE40 (IntAct) [PMID 23555304]; COPS6 (IntAct/BioGRID) [PMID 21145461]; CSNK2B (IntAct/BioGRID) [PMID 23555304]; CUL1 (IntAct/BioGRID) [PMID 21145461, 21572392, 26186194, 28514442, 29103612, 29695787 and 2 more]; CUL4A (BioGRID) [PMID 36688959]; DELEC1 (BioGRID) [PMID 23555304]; HECW1 (IntAct/BioGRID) [PMID 21572392]; HECW2 (IntAct/BioGRID) [PMID 21572392]; HNF4A (BIND) [PMID 14988562]; HNRNPD (BioGRID) [PMID 15231747]; HSP90AA1 (BioGRID) [PMID 22939624]; HSP90AB1 (IntAct) [PMID 22939624]; HSPA1A (BioGRID) [PMID 33961781]; HSPA1B (BioGRID) [PMID 33961781]; HSPA2 (BioGRID) [PMID 33961781]; HSPA7 (BioGRID) [PMID 33961781]; HSPA8 (BioGRID) [PMID 33961781]; ITCH (IntAct/BioGRID) [PMID 21572392]; LONP1 (BioGRID) [PMID 33961781]; NEDD4 (IntAct/BioGRID) [PMID 21572392]; NEDD4L (IntAct/BioGRID) [PMID 21572392]; NEDD8 (BioGRID) [PMID 33961781]; RBX1 (IntAct/BioGRID) [PMID 21572392, 33961781]; RORC (IntAct/BioGRID) [PMID 23555304].
FBXL15 interacts with SKP1 (IntAct/BioGRID) [PMID 17463251, 19159283, 21572392, 26186194, 27705803, 28514442 and 4 more]; SMURF1 (IntAct/BioGRID) [PMID 21572392]; SMURF2 (IntAct/BioGRID) [PMID 21572392]; TP53 (BioGRID) [PMID 31152661]; UBB (BioGRID) [PMID 33961781]; UBC (BioGRID) [PMID 28190767]; UVRAG (BioGRID) [PMID 30686098]; WWP1 (IntAct/BioGRID) [PMID 21572392]; WWP2 (IntAct/BioGRID) [PMID 21572392].
FBXL15 is in a complex with CUL1 (IntAct) [PMID 11961546, 14681455, 15520277, 21572392, 33234069, 34445249]; RBX1 (IntAct) [PMID 11961546, 14681455, 15520277, 21572392, 33234069, 34445249]; SKP1 (IntAct) [PMID 11961546, 14681455, 15520277, 21572392, 33234069, 34445249].